Set: GAMG
Species: Homo sapiens
Database: Harmonizome dataset CCLE Cell Line Gene CNV Profiles
Description: Human glioblastoma cell line. (BRENDA Tissue and Enzyme Source Ontology, BTO_0004860)
Set type: cell line
Association: gene-cell line associations by copy number variation of gene across cell lines
Measurement: copy number variation by microarray

High copy number (371):
UPK3B, LOC220729, GRM8, SLC6A11, MIR3147, GUSBP10, ZNF479, ZNF716, GRIP1, MRPS33, LINC01278, GUSBP15, SLC9A9, ITIH1, NEK4, SNORD69, GNL3, SNORD19B, SNORD19, SPCS1, GLT8D1, TEX264, IQCF6, IQCF4P, GRM2,
IQCF3, LINC00696, DUSP7, IQCF1, IQCF5, IQCF2, GTF2H2B, SMA4, SERF1A, SMN1, SMN2, SERF1B, DCAF1, RBM15B, MANF, MIR4787, MIR135A1, GLYCTK, C3orf18, HEMK1, MUSTN1, STIMATE-MUSTN1, STIMATE, MAPKAPK3, CISH,
ITIH3, ITIH4, ACY1, PCBP4, PARP3, GPR62, ABHD14A, RRP9, ABHD14B, RPL29, BAP1, ABHD14A-ACY1, RAD54L2, POC1A, TMEM115, NPRL2, CYB561D2, ZMYND10, IFRD2, NAA80, HYAL3, HYAL1, TUSC2, HYAL2, MIRLET7G,
WDR82, NICN1, AMT, TCTA, APEH, MST1, TLR9, TWF2, ALAS1, USP19, QARS, WDR6, NDUFAF3, DALRD3, MIR191, IMPDH2, MIR425, DNAH1, OR10A7, DAG1, P4HTM, PTH1R, NISCH, TNNC1, SEMA3G,
PHF7, QRICH1, MST1R, MON1A, MYL3, CACNA2D2, RBM5-AS1, NRADDP, CCDC12, PBRM1, CDHR4, GMPPB, AMIGO3, RNF123, INKA1, MIR5193, IP6K1, RBM6, SCAP, MIR4271, C3orf62, RASSF1, PPM1M, GNAI2, LSMEM2,
SEMA3B, USP4, CCDC71, CIMIP7, KLHDC8B, LAMB2, LAMB2P1, BSN, BSN-DT, UBA7, ARIH2, CAMKV, TRAIP, STAB1, ELP6, NBEAL2, RHOA, ARIH2OS, SETD2, PTPN23, NT5DC2, UQCC5, RBM5, IHO1, GPX1,
CSPG5, KIF9, MIR4798, MIR1226, SELENOK, ACTR8, CHDH, KLHL18, HTRA3, GRPEL1, FLJ36777, CFAP184, LOC100129931, TADA2B, MIR4454, SEC14L1, RFT1, SLC38A3, GNAT1, SEMA3F, TBC1D14, PRKAR2A, SLC25A20, DOCK3, MIR711,
COL7A1, AFAP1-AS1, AFAP1, UCN2, DHX30, PSAPL1, IL17RB, PRKCD, SPATA12, SH3TC1, CACNA2D3-AS1, ACSM5, LRTM1, NCKIPSD, XCR1, CCR1, GPR78, CXCR6, KIF9-AS1, TMEM89, SLC26A6, LARS2-AS1, ACOX3, STARD13, TRMT44,
FBXW12, LARS2, LIMD1-AS1, LIMD1, WNT5A, MIR378D1, UQCRC1, PRSS42P, PDE12, LOC285484, WFS1, SLC6A20, JAKMIP1, TASOR, CCR9, LINC01587, EVC2, CCDC66, MSX1, CYTL1, HESX1, ASB14, ARHGEF3-AS1, ESRG, IL17RD,
NSG1, DENND6A, ARF4, CACNA1D, ABLIM2, MIR4793, CELSR3, IP6K2, STX18, TMEM128, LYAR, ZBTB49, CAMP, MIR4443, EVC, MRFAP1L1, BLOC1S4, S100P, SMARCC1, RTP3, CCR2, CCR5, CCR3, RNF7, CPZ,
LOC93622, MRFAP1, MAN2B2, GRK7, ATP1B3, TREX1, FYCO1, LOC100133461, SACM1L, STX18-AS1, SPINK8, NME6, PPWD1, LZTFL1, CENPK, LTF, CCRL2, MIR4274, RASA2, TMA7, ATRIP, PLXNB1, CCDC51, ADRA2C, APPL1,
CDC25A, TKT, PFKFB4, MAP4, RGS7BP, OTOP1, ZNF589, LRRC2, CRIPTO, TMIE, ALS2CL, PRSS50, LOC100132146, CRMP1, ERC2-IT1, SREK1, TCP10L2, CFAP99, PPP2R2C, RNF4, KIAA0232, DNAH12, ARHGEF3, SHISA5, LRPAP1,
SREK1IP1, TFDP2, SLC75A1, NOP14-AS1, NOP14, ADD1, HTT-AS, GRK4, LOC100303749, RNF180, HAUS3, MIR4800, MXD4, ZFYVE28, HGFAC, TRIM23, TRAPPC13, LINC00955, TNIP2, FAM86EP, SLMAP, SHISAL2B, HTR1A, DCP1A, FLNB,
TMED11P, RNF212, SGTB, SH3BP2, FAM193A, CTBP1-DT, LOC100130872, CTBP1, MSANTD1, ADAMTS6, DIMT1, SORCS2, HTT, CWC27, DOK7, CACNA2D3, LRRC70, ABHD6, SPON2, DNASE1L3, TMEM175, GAK, NLN, IDUA, DGKQ,
GABRA4, UVSSA, COX7B2, CRIPAK, ERBIN, KCTD6, ACOX2, PDHB, RPP14, KIF2A, IPO11, MIR3938, ATP5ME, FGFRL1, SLC26A1, PIGG, COMMD8, ZNF721, ZNF518B, FAM107A, PXK

Low copy number (347):
ALDH1L1-AS2, PNPLA6, ALDH1L1, ADARB2, SHTN1, TMEM126B, CREBZF, TMEM126A, KCNH1, PFKFB3, GRIN2A, BCRP2, ZNF462, PRKCQ-AS1, PRKCQ, KCTD3, HEATR4, ITIH2, KIN, ATP5F1C, TSPAN11, LOC399715, ITIH5, TAF3, GATA3-AS1,
EFNA2, FAM174C, SFMBT2, GAMT, DAZAP1, RPS15, PCSK4, REEP6, ADAMTSL5, C19orf25, MEX3D, MBD3, APC2, ADAT3, SCAMP4, CNN2, ARHGAP45, ABCA7, ATP5F1D, MIDN, CIRBP-AS1, MKNK2, BTBD2, CSNK1G2-AS1, NDUFS7,
PLK5, UQCR11, R3HDM4, GRIN3B, TMEM259, WDR18, MISP, MIR4745, PALM, AZU1, PTBP1, PLPPR3, MIR3187, GATA3, SCN5A, MUM1, POLR2E, DIAPH3, CIRBP, LINC01002, CSNK1G2, POLRMT, HCN2, FGF22, RNF126,
BSG, CFD, ELANE, PRTN3, MED16, ABHD17A, KLF16, LOC643542, GPX4, LINC00200, CBARP, ADARB2-AS1, ZFP14, IDI2-AS1, IDI1, GTPBP4, IDI2, LARP4B, GZMM, CDC34, TPGS1, CIMAP1D, MADCAM1, CALML5, KISS1R,
UCN3, TUBAL3, CALML3, NET1, LINC00707, REXO1, MIR1909, LOC100288123, MIR5699, DIP2C-AS1, ANKRD16, IL15RA, LINC00700, PRSS57, C2CD4C, ARID3A, AKR1C8, TCF3, OR4F17, FBH1, TASOR2, GDI2, MIR3155A, MIR3155B, FSTL3,
AKR1C1, RBM17, AKR1C2, PLPP2, MTHFD1L, PTPN13, LTBP1, LINC00705, MANCR, PITRM1-AS1, ZMYND11, PRODH, WDR37, SPMAP2, ONECUT3, AKR1E2, AKR1C4, ZNF826P, PITRM1, CAMTA1, ROBO2, IL2RA, DDX11L2, MIER2, KLF6,
FCGR3A, STK11, ATP8B3, FAM138B, PFKP, PLCL1, HSPA7, FCGR2C, AKR1C6P, QTGAL, SBNO2, BOK-AS1, AKR1C3, FCGR3B, WASH2P, FCGR2B, LINC00701, SHC2, USH2A, DNM3OS, MIR214, MIR199A2, MIR3120, TNFSF4, PIGC,
TNFSF18, PRDX6, MYOC, VAMP4, METTL13, LOC730159, ANKRD45, SELE, KLHL20, FASLG, TOP1P1, SUCO, C1orf105, FMO2, FMO6P, SNORD80, SNORD74, GAS5, SNORD78, SNORD77, SNORD81, SNORD75, SNORD79, SNORD76, SNORD44,
ZBTB37, GAS5-AS1, SNORD47, CENPL, GORAB, METTL18, GPR139, CD1C, CD1A, LOC646268, PRKAB2, PDIA3P1, CFHR2, HYDIN2, FMO3, MIR1295A, MIR1295B, SLC9C2, PRRX1, DARS2, FIRRM, SCYL3, PRRC2C, RC3H1, SELL,
ETV3, CYCSP52, ETV3L, SH2D2A, INSRR, MIR181A1, MIR181B1, ISG20L2, METTL25B, MRPL24, CRABP2, SLC19A2, PRCC, HDGF, BLZF1, CCDC181, ZBTB41, ASPM, FCRL4, OR10K2, LHX9, C1orf53, CHD1L, CD1B, RASAL2-AS1,
ASB13, FMO5, FMO4, FMO1, GPHRB, LINC01142, GJA8, SERPINC1, ACP6, FCRL2, FCRL1, FCRL3, CD5L, LRRC71, MIR765, ARHGEF11, F5, GNRHR2, PEX11B, RBM8A, HJV, NES, BCAN, TXNIP, PTPRC,
ITGA10, ANKRD34A, POLR3GL, LIX1L, F13B, FCRL5, OR6K6, OR6N1, OR6K2, ATP6V1G3, OR10T2, OR10R2, OR10K1, LCE2D, OR6N2, LCE3A, OR10Z1, OR10X1, OR6P1, CD1E, SEC16B, CD1D, LOC100506023, MIR9-1, MIR9-1HG,
MIR3119-1, NTMT2, MIR3119-2, MIR5087, LOC728989, MAPK10, BGLAP, TTC24, GPATCH4, NAXE, NTRK1, NUDT17, PEAR1, HAPLN2, PIAS3, POLR3C, CD160, LCE4A, LCE2A, OR6K3, RHBG, RGS4, MNDA, LOC730102, RGS5,
TSACC, PAQR6, TEX35, MIR4424, GPHRA, C1orf220, TNN, TMEM79, GLMP, SMG5, VHLL, KIAA0040, LCE1F, KPRP, PDZK1, PMF1-BGLAP, PMF1, MEF2D, MRPS14, MIR557, CREG1, DIP2C
